chr4 76573568 76575626
Homo sapiens, miEAA, miRBase Cluster precursor

microRNAs (2):
hsa-mir-4450, hsa-mir-548ah
